GO term: neuronal dense core vesicle
Species: Mus musculus
Database: Gene Ontology annotations
Description: A dense core vesicle (granule) that is part of a neuron. These vesicles typically contain neuropeptides. They can be found in all parts of neurons, including the soma, dendrites, axonal swellings (varicosities) and synaptic terminals.
Identifier: GO:0098992
Parent terms: is a dense core granule
Child terms with annotated genes: neuronal dense core vesicle membrane (7); neuronal dense core vesicle lumen (9)
Aspect: cellular component
Evidence codes: EXP inferred from experiment; IDA direct assay; IEA electronic annotation; IEP expression pattern; IMP mutant phenotype; ISO sequence orthology; ISS sequence or structural similarity

Genes annotated directly (19):
- Adrb1 (adrenergic receptor, beta 1): is active in, EXP (part of spinal cord) PMID:21321602; IDA (part of spinal cord) PMID:21321602
- Adrb2 (adrenergic receptor, beta 2): is active in, EXP (part of spinal cord) PMID:21321602; IDA (part of spinal cord) PMID:21321602
- Bdnf (brain derived neurotrophic factor): is active in, IDA (part of hippocampal mossy fiber to CA3 synapse) PMID:22412021
- Cacna2d1 (calcium channel, voltage-dependent, alpha2/delta subunit 1): is active in, EXP (part of spinal cord) PMID:21321602; IDA (part of spinal cord) PMID:21321602
- Chga (chromogranin A): located in, ISS; IEA; ISO
- Dmxl2 (Dmx-like 2): is active in, IDA (part of brain) PMID:25248098; IDA (part of hypothalamus) PMID:25248098 | located in, IEA
- Dvl1 (dishevelled segment polarity protein 1): is active in, EXP (part of spinal cord) PMID:21321602; IDA (part of spinal cord) PMID:21321602
- Fzd8 (frizzled class receptor 8): is active in, EXP (part of spinal cord) PMID:21321602; IDA (part of spinal cord) PMID:21321602
- Gnai2 (G protein subunit alpha i2): is active in, EXP (part of spinal cord) PMID:21321602; IDA (part of spinal cord) PMID:21321602
- Kif1a (kinesin family member 1A): located in, ISS; ISO
- Npy (neuropeptide Y): is active in, ISO | located in, ISS; IEA; ISO
- Oprd1 (opioid receptor, delta 1): is active in, EXP (part of spinal cord) PMID:21321602; IDA (part of spinal cord) PMID:21321602; ISO; IEA
- P2rx2 (purinergic receptor P2X, ligand-gated ion channel, 2): is active in, EXP (part of spinal cord) PMID:21321602; IDA (part of spinal cord) PMID:21321602
- Plcb2 (phospholipase C, beta 2): is active in, IDA (part of spinal cord) PMID:21321602
- Scg2 (secretogranin II): is active in, IDA (part of hypothalamus) PMID:1918927; IDA (part of cerebellum) PMID:21044184; IDA (part of hippocampal formation) PMID:21044184
- Stxbp5 (syntaxin binding protein 5 (tomosyn)): located in, IEA
- Stxbp5l (syntaxin binding protein 5-like): is active in, IDA (part of hippocampal formation) PMID:28746398; IEP (part of hippocampal formation) PMID:28746398; IMP (part of hippocampal formation) PMID:28746398 | located in, IEA
- Syt4 (synaptotagmin IV): located in, ISS; ISO; IEA
- Vps13a (vacuolar protein sorting 13A): located in, IEA

Genes annotated directly: is active in, ISO (10):
App Calca Calcrl Grp Htr1d Npy1r Pdyn Plat Slc18a2 Tac1

Genes annotated directly: is active in, ISO; IEA (4):
Avp Sst Npff Oxt

Further genes annotated to more specific terms (10):
- Hcrt (hypocretin)
- Syt5 (synaptotagmin V)
- Ghrl (ghrelin)
- Penk (preproenkephalin)
- Crh (corticotropin releasing hormone)
- Ptprn (protein tyrosine phosphatase receptor type N)
- Adcyap1 (adenylate cyclase activating polypeptide 1)
- Igf1 (insulin-like growth factor 1)
- Cadps (Ca2+-dependent secretion activator)
- Cck (cholecystokinin)
